microRNA set: AC073236.3
Species: Homo sapiens
Database: miEAA, NPInter mature

microRNAs (10):
hsa-miR-103a-2-5p, hsa-miR-211-3p, hsa-miR-195-3p, hsa-miR-497-3p, hsa-miR-15b-5p, hsa-miR-424-5p, hsa-miR-503-3p, hsa-miR-16-1-3p, hsa-miR-204-3p, hsa-miR-188-3p
